# regulation of JAK-STAT cascade (GO:0046425)

Organism: Drosophila melanogaster
Source: FlyEnrichr library GO Biological Process 2018
Set type: genes annotated to a Gene Ontology biological process

Genes (28):
- apt (apontic)
- asrij (asrij)
- BRWD3 (BRWD3)
- Cdk2 (Cyclin-dependent kinase 2)
- Cdk4 (Cyclin-dependent kinase 4)
- CG30423 (uncharacterized protein)
- Ciz1 (Ciz1 zinc finger protein)
- Cnot4 (CCR4-NOT transcription complex subunit 4)
- CycD (Cyclin D)
- CycE (Cyclin E)
- Diedel (diedel)
- dlg1 (discs large 1)
- E(bx) (Enhancer of bithorax)
- et (eye transformer)
- hop (hopscotch)
- Imp (IGF-II mRNA-binding protein)
- ken (ken and barbie)
- lig (lingerer)
- peb (pebbled)
- Prx4 (Peroxiredoxin 4)
- Ptp61F (Protein tyrosine phosphatase 61F)
- pzg (putzig)
- scrib (scribble)
- Socs36E (Suppressor of cytokine signaling at 36E)
- Socs44A (Suppressor of Cytokine Signaling at 44A)
- Stam (Signal transducing adaptor molecule)
- Su(var)2-10 (Suppressor of variegation 2-10)
- wdp (windpipe)
